Organism: Homo sapiens
Source: Harmonizome dataset HMDB Metabolites of Enzymes
Set type: metabolite
Association: protein-metabolite associations by manual literature curation
Measurement: association by literature curation

Genes (42):
PLA2G2F ATP10A PLTP PLSCR5 PLA2G4B PISD PLA2G5 PLSCR3 ATP11C ATP8A1 PLSCR1 ATP8B1 PLSCR4 PEMT PLA2G12B PLA2G2E ATP10B PLSCR2 ATP8B4 PLA2G3 PLA2G4A PLA2G6 ATP11B PLD2 PLD1
ATP10D ATP11A PLA2G2D PLD3 ATP9A PEBP4 CEPT1 NAPEPLD ATP8B2 PLD4 PLA2G1B PEBP1 SELENOI ATP8A2 ABHD4 PLA2G10 ATP8B3

Set: PE(20:0/dm18:0)
Link: http://www.hmdb.ca/metabolites/HMDB09247
